# Interleukin-3, Interleukin-5 and GM-CSF signaling

Organism: Homo sapiens
Source: Harmonizome dataset Reactome Pathways 2024
Set type: pathway
Association: protein-pathway associations from curated pathways
Measurement: association by literature curation

Genes (47):
BLNK, CBL, CRK, CRKL, CSF2RA, CSF2RB, FYN, GAB2, GRB2, HCK, IL2, IL2RA, IL2RB, IL2RG, IL3, IL3RA, IL5, IL5RA, INPP5D, INPPL1, JAK1, JAK2, JAK3, LYN, PIK3CA,
PIK3CB, PIK3CD, PIK3R1, PIK3R2, PIK3R3, PRKACA, PTPN11, PTPN6, RAPGEF1, RPS27A, SHC1, SOS1, STAT5A, STAT5B, SYK, TEC, UBA52, UBB, UBC, VAV1, YES1, YWHAZ

Link: https://reactome.org/PathwayBrowser/#/R-HSA-512988
